Gene set: Methylation Pathways(Homo sapiens)
Species: Homo sapiens
Database: Harmonizome dataset WikiPathways Pathways 2014
Link: http://www.wikipathways.org/instance/WP704_r79563
Set type: pathway

Genes (8):
COMT, HNMT, MAT1A, MAT2A, MAT2B, NNMT, PNMT, TPMT
